Organism: Dictyostelium discoideum
Source: Gene Ontology annotations
Aspect: cellular component
Evidence codes: IBA biological aspect of ancestor; ISS sequence or structural similarity

Genes annotated directly (2):
- timm9 (mitochondrial import inner membrane translocase subunit 9): part of, ISS; IBA
- timm10 (mitochondrial import inner membrane translocase subunit 10): part of, ISS

GO term: mitochondrial intermembrane space chaperone complex
mitochondrial protein-containing complex localised in the mitochondrial inner membrane space that chaperones proteins to the TIM22 complex for insertion into the mitochondrial inner membrane.
Identifier: GO:0042719
Synonyms: small TIM complex
Parent terms: is a mitochondrial protein-containing complex; part of mitochondrial intermembrane space
